Organism: Caenorhabditis elegans
Source: WormEnrichr library GO Biological Process AutoRIF Predicted zscore
Set type: genes predicted for the term from their co-expression with genes already linked to it

Genes (200):
acy-1, aex-3, afd-1, agr-1, ajm-1, alg-1, apl-1, asd-2, atgp-1, attf-4, B0198.3, bam-2, bug-1, C02B10.3, C05A9.2, C11E4.6, C13E3.1, C16H3.3, C17H11.6, C29H12.6, C35E7.4, cbp-1, ccb-1, cdh-1, cdh-9,
cfi-1, chd-7, che-3, clip-1, ctbp-1, daf-19, daf-3, ddr-1, ddr-2, dep-1, dgk-1, din-1, dip-2, dmd-6, dpy-21, dsh-1, dyc-1, dys-1, efn-2, egl-19, egl-2, egl-30, egl-44, ephx-1, F10G8.8,
F11D5.1, F26F12.3, F33G12.6, F39C12.1, F43B10.1, F46H5.4, F52G3.1, F53A10.2, F54C8.6, F54E4.3, F57A8.1, fln-2, fmil-1, frm-3, frm-5.1, frm-7, ftt-2, gap-2, gid-2, gpb-1, grdn-1, grk-1, hda-4, hlb-1, hlh-30,
hmr-1, inx-1, jac-1, jmjd-3.1, jph-1, K05F1.6, K09F5.6, kin-20, kin-29, kin-36, klc-2, ldb-1, let-526, lin-14, lin-17, lin-59, lrch-1, ltd-1, M02E1.1, madd-2, magi-1, max-1, mig-10, mig-15, mig-38,
miz-1, mpz-1, myrf-2, ncam-1, ncx-3, nhl-3, nhr-1, nhr-3, nlg-1, nlr-1, nrx-1, nsy-1, olrn-1, pac-1, pef-1, pitp-1, plc-1, plx-2, pqn-18, pros-1, ptp-1, ptp-3, ptr-5, ptrn-1, R03H10.2,
R04E5.8, rei-2, rga-5, rgs-1, rgs-6, rig-1, rig-3, rpm-1, rsbp-1, sad-1, sax-3, scd-1, sem-4, set-19, shn-1, slo-1, sma-9, smp-1, spc-1, spv-1, sup-12, sup-37, syd-1, syd-2, syg-1,
syg-2, T01D3.3, T13H5.1, T14B1.1, T19C3.4, T23F2.2, T28D6.4, tag-278, ten-1, tln-1, tmc-2, toca-1, tol-1, tpa-1, ttbk-7, ttx-1, ttyh-1, uig-1, unc-1, unc-10, unc-103, unc-13, unc-2, unc-33, unc-36,
unc-41, unc-44, unc-51, unc-53, unc-70, unc-73, unc-80, unc-83, unc-9, vab-3, W03G11.4, W06H8.6, wdfy-3, Y39G10AR.11, Y43F8C.3, Y47A7.2, Y54G2A.26, Y64G10A.7, Y67D8C.9, Y97E10AR.1, zag-1, zfh-2, zfp-1, ZK287.1, zoo-1

Gene set: fibroblast growth factor receptor signaling pathway (GO:0008543)
